Organism: Homo sapiens
Source: miEAA, miRBase Seed family mature

microRNAs (3):
- hsa-miR-4418
- hsa-miR-509-3-5p
- hsa-miR-509-5p

microRNA set: ACUGCAG
